Gene set: rhabdoid cancer
Species: Homo sapiens
Database: Harmonizome dataset DISEASES Text-mining Gene-Disease Association Evidence Scores
Description: A childhood kidney neoplasm that is located_in the in the kidney as well as other locations outside the kidneys such as the liver, muscle, heart, lung, soft tissues, skin, the central nervous system. (Human Disease Ontology, DOID_3672)
Set type: disease
Association: gene-disease associations from automated text-mining of biomedical literature
Measurement: association by text-mining

Genes (80):
SMARCB1, RAB36, RSPH14, ENO2, MB, MYOD1, SMARCA4, SYP, WT1, KRT8, MDK, BCR, IGF2, B3GAT1, EWSR1, PTPRC, CD34, GNAZ, CLDN6, LATS1, MYOG, TP53, CDKN1C, CD99, CERT1,
SERPINB7, CRYBA4, NUCLEOLIN, FXYD5, MEF2D, ASCL2, MSI1, MYF6, EGFR, CD177, CDKN1A, GFAP, CCND1, VAMP2, KLF10, MON1A, IKBKG, MIRLET7B, SLC5A7, CRYBB2, CDKN2A, KRT7, MECOM, KRT4, PTP4A2,
CDH1, HDAC9, ARPP21, PTN, CNTNAP2, NSF, CNN1, MYF5, STIM1, EZH2, CDKN2C, PTER, NES, TNFSF10, NKX2-1, CTNNB1, SALL4, CHGA, CARS1, HDAC3, IGF1R, MYH11, PDGFRA, PIK3CA, PROM1,
NF2, CKM, PTPRK, FLI1, AURKA
